Methamphetamine
Homo sapiens, Harmonizome dataset HMDB Metabolites of Enzymes

A member of the class of amphetamines in which the amino group of (S)-amphetamine carries a methyl substituent. (Chemical Entities of Biological Interest Ontology, CHEBI_6809)

Link: http://www.hmdb.ca/metabolites/HMDB15517
Set type: metabolite
Association: protein-metabolite associations by manual literature curation
Measurement: association by literature curation

Genes (14):
- SLC18A2 (solute carrier family 18 member A2)
- TAAR1 (trace amine associated receptor 1)
- MAOA (monoamine oxidase A)
- ADRA2A (adrenoceptor alpha 2A)
- SLC6A4 (solute carrier family 6 member 4)
- CYP2D6 (cytochrome P450 family 2 subfamily D member 6 (gene/pseudogene))
- SLC6A3 (solute carrier family 6 member 3)
- MAOB (monoamine oxidase B)
- SLC22A3 (solute carrier family 22 member 3)
- SLC22A5 (solute carrier family 22 member 5)
- SLC6A2 (solute carrier family 6 member 2)
- ADRA2C (adrenoceptor alpha 2C)
- ADRA2B (adrenoceptor alpha 2B)
- SLC18A1 (solute carrier family 18 member A1)
